Disease: non-syndromic X-linked intellectual disability 106
Species: Rattus norvegicus
Database: Rat Genome Database disease ontology annotations
Description: A non-syndromic X-linked intellectual disability that has material basis in hemizygous mutation in OGT on chromosome Xq13.1.
Identifier: DOID:0080240
Synonyms: INTELLECTUAL DISABILITY, X-LINKED 106; MRX106; XLID106; X-linked intellectual developmental disorder 106; X-linked mental retardation 106
Parent terms: is a non-syndromic X-linked intellectual disability
Evidence codes: ISO sequence orthology

Genes annotated directly (1):
- Ogt (O-linked N-acetylglucosamine (GlcNAc) transferase): ISO from OMIM; ISO from ClinVar PMID:12724313
